Organism: Homo sapiens
Source: miEAA, GO Annotations indirect mature

microRNAs (757):
hsa-let-7a-5p, hsa-miR-1-3p, hsa-miR-106a-3p, hsa-miR-1207-5p, hsa-miR-122-5p, hsa-miR-1224-3p, hsa-miR-1225-3p, hsa-miR-1226-5p, hsa-miR-1227-3p, hsa-miR-1227-5p, hsa-miR-1228-3p, hsa-miR-122b-3p, hsa-miR-122b-5p, hsa-miR-1233-3p, hsa-miR-1236-3p, hsa-miR-1237-5p, hsa-miR-124-3p, hsa-miR-1245a, hsa-miR-1247-3p, hsa-miR-1249-5p, hsa-miR-1255a, hsa-miR-1255b-5p, hsa-miR-125b-5p, hsa-miR-126-3p, hsa-miR-1260a,
hsa-miR-1260b, hsa-miR-1264, hsa-miR-1273h-5p, hsa-miR-1275, hsa-miR-1277-5p, hsa-miR-1285-3p, hsa-miR-1287-5p, hsa-miR-1289, hsa-miR-129-5p, hsa-miR-1290, hsa-miR-1292-3p, hsa-miR-1292-5p, hsa-miR-1293, hsa-miR-1295a, hsa-miR-1295b-3p, hsa-miR-1295b-5p, hsa-miR-1299, hsa-miR-1301-5p, hsa-miR-1302, hsa-miR-1304-3p, hsa-miR-1304-5p, hsa-miR-1307-3p, hsa-miR-130a-3p, hsa-miR-130b-3p, hsa-miR-132-5p,
hsa-miR-1321, hsa-miR-133a-3p, hsa-miR-1343-5p, hsa-miR-137-3p, hsa-miR-138-2-3p, hsa-miR-139-3p, hsa-miR-140-3p, hsa-miR-141-3p, hsa-miR-142-3p, hsa-miR-143-3p, hsa-miR-1468-3p, hsa-miR-148b-3p, hsa-miR-149-3p, hsa-miR-1539, hsa-miR-155-5p, hsa-miR-1587, hsa-miR-15a-3p, hsa-miR-15a-5p, hsa-miR-15b-5p, hsa-miR-16-2-3p, hsa-miR-16-5p, hsa-miR-17-5p, hsa-miR-181a-2-3p, hsa-miR-181d-3p, hsa-miR-1827,
hsa-miR-183-3p, hsa-miR-183-5p, hsa-miR-184, hsa-miR-185-3p, hsa-miR-186-5p, hsa-miR-188-3p, hsa-miR-1908-5p, hsa-miR-1909-3p, hsa-miR-190a-3p, hsa-miR-1910-3p, hsa-miR-1912-3p, hsa-miR-1915-3p, hsa-miR-193a-3p, hsa-miR-193b-3p, hsa-miR-193b-5p, hsa-miR-194-3p, hsa-miR-195-3p, hsa-miR-195-5p, hsa-miR-196a-3p, hsa-miR-196a-5p, hsa-miR-196b-5p, hsa-miR-197-3p, hsa-miR-1976, hsa-miR-19b-3p, hsa-miR-200a-3p,
hsa-miR-203b-3p, hsa-miR-205-3p, hsa-miR-206, hsa-miR-21-3p, hsa-miR-21-5p, hsa-miR-212-5p, hsa-miR-214-3p, hsa-miR-218-5p, hsa-miR-219b-3p, hsa-miR-219b-5p, hsa-miR-22-3p, hsa-miR-222-3p, hsa-miR-223-3p, hsa-miR-223-5p, hsa-miR-224-3p, hsa-miR-24-1-5p, hsa-miR-24-2-5p, hsa-miR-24-3p, hsa-miR-26b-5p, hsa-miR-28-5p, hsa-miR-296-3p, hsa-miR-296-5p, hsa-miR-297, hsa-miR-299-5p, hsa-miR-29a-5p,
hsa-miR-29b-2-5p, hsa-miR-301a-3p, hsa-miR-301b-3p, hsa-miR-302a-3p, hsa-miR-302a-5p, hsa-miR-302b-3p, hsa-miR-302c-3p, hsa-miR-302d-3p, hsa-miR-302e, hsa-miR-302f, hsa-miR-3065-3p, hsa-miR-3065-5p, hsa-miR-30a-5p, hsa-miR-30b-3p, hsa-miR-30b-5p, hsa-miR-30c-1-3p, hsa-miR-30c-2-3p, hsa-miR-30c-5p, hsa-miR-30d-5p, hsa-miR-30e-5p, hsa-miR-3116, hsa-miR-3120-3p, hsa-miR-3122, hsa-miR-3123, hsa-miR-3126-5p,
hsa-miR-3130-5p, hsa-miR-3133, hsa-miR-3135a, hsa-miR-3135b, hsa-miR-3136-3p, hsa-miR-3139, hsa-miR-3144-5p, hsa-miR-3148, hsa-miR-3149, hsa-miR-3150b-3p, hsa-miR-3153, hsa-miR-3154, hsa-miR-3155a, hsa-miR-3155b, hsa-miR-3167, hsa-miR-3170, hsa-miR-3173-3p, hsa-miR-3176, hsa-miR-3179, hsa-miR-3180, hsa-miR-3180-3p, hsa-miR-3182, hsa-miR-3185, hsa-miR-3186-5p, hsa-miR-3187-3p,
hsa-miR-3187-5p, hsa-miR-3189-3p, hsa-miR-3190-5p, hsa-miR-3192-5p, hsa-miR-3194-3p, hsa-miR-3196, hsa-miR-3198, hsa-miR-3199, hsa-miR-32-5p, hsa-miR-3201, hsa-miR-3202, hsa-miR-323a-3p, hsa-miR-326, hsa-miR-329-3p, hsa-miR-330-3p, hsa-miR-330-5p, hsa-miR-335-5p, hsa-miR-338-3p, hsa-miR-33a-5p, hsa-miR-33b-5p, hsa-miR-34b-3p, hsa-miR-3529-3p, hsa-miR-3611, hsa-miR-3612, hsa-miR-3613-3p,
hsa-miR-3614-5p, hsa-miR-3616-3p, hsa-miR-3616-5p, hsa-miR-3619-5p, hsa-miR-362-3p, hsa-miR-3620-5p, hsa-miR-3622b-5p, hsa-miR-363-5p, hsa-miR-3652, hsa-miR-3661, hsa-miR-3663-5p, hsa-miR-3664-3p, hsa-miR-3664-5p, hsa-miR-3666, hsa-miR-3668, hsa-miR-367-5p, hsa-miR-3671, hsa-miR-3672, hsa-miR-3689a-3p, hsa-miR-3689b-3p, hsa-miR-3689c, hsa-miR-3689d, hsa-miR-369-3p, hsa-miR-3690, hsa-miR-3714,
hsa-miR-371a-5p, hsa-miR-371b-5p, hsa-miR-372-3p, hsa-miR-372-5p, hsa-miR-373-3p, hsa-miR-373-5p, hsa-miR-374a-5p, hsa-miR-374b-5p, hsa-miR-375-3p, hsa-miR-377-5p, hsa-miR-378a-5p, hsa-miR-378j, hsa-miR-383-3p, hsa-miR-383-5p, hsa-miR-3911, hsa-miR-3913-5p, hsa-miR-3922-3p, hsa-miR-3924, hsa-miR-3927-3p, hsa-miR-3929, hsa-miR-3934-3p, hsa-miR-3937, hsa-miR-3941, hsa-miR-3960, hsa-miR-3974,
hsa-miR-411-5p, hsa-miR-423-3p, hsa-miR-424-5p, hsa-miR-4252, hsa-miR-4253, hsa-miR-4258, hsa-miR-4260, hsa-miR-4264, hsa-miR-4267, hsa-miR-4269, hsa-miR-4270, hsa-miR-4271, hsa-miR-4279, hsa-miR-4282, hsa-miR-4283, hsa-miR-4284, hsa-miR-4285, hsa-miR-4290, hsa-miR-4293, hsa-miR-4294, hsa-miR-4295, hsa-miR-4298, hsa-miR-4300, hsa-miR-4302, hsa-miR-4309,
hsa-miR-431-5p, hsa-miR-4317, hsa-miR-4422, hsa-miR-4423-5p, hsa-miR-4428, hsa-miR-4430, hsa-miR-4434, hsa-miR-4435, hsa-miR-4436a, hsa-miR-4437, hsa-miR-4438, hsa-miR-4441, hsa-miR-4443, hsa-miR-4447, hsa-miR-4454, hsa-miR-4467, hsa-miR-4471, hsa-miR-4472, hsa-miR-4473, hsa-miR-4474-5p, hsa-miR-4475, hsa-miR-4476, hsa-miR-4478, hsa-miR-4481, hsa-miR-4482-3p,
hsa-miR-4482-5p, hsa-miR-4483, hsa-miR-4484, hsa-miR-4488, hsa-miR-4492, hsa-miR-4498, hsa-miR-449b-3p, hsa-miR-4505, hsa-miR-450a-1-3p, hsa-miR-4510, hsa-miR-4514, hsa-miR-4515, hsa-miR-4516, hsa-miR-451b, hsa-miR-4524a-3p, hsa-miR-4525, hsa-miR-4529-5p, hsa-miR-4530, hsa-miR-4531, hsa-miR-4534, hsa-miR-4535, hsa-miR-4537, hsa-miR-454-3p, hsa-miR-455-3p, hsa-miR-4635,
hsa-miR-4638-3p, hsa-miR-4638-5p, hsa-miR-4639-3p, hsa-miR-4643, hsa-miR-4645-5p, hsa-miR-4649-3p, hsa-miR-4650-3p, hsa-miR-4650-5p, hsa-miR-4655-5p, hsa-miR-4656, hsa-miR-466, hsa-miR-4663, hsa-miR-4665-5p, hsa-miR-4667-3p, hsa-miR-4667-5p, hsa-miR-4668-3p, hsa-miR-4668-5p, hsa-miR-4670-3p, hsa-miR-4671-3p, hsa-miR-4673, hsa-miR-4675, hsa-miR-4680-5p, hsa-miR-4685-5p, hsa-miR-4687-5p, hsa-miR-4690-5p,
hsa-miR-4691-3p, hsa-miR-4692, hsa-miR-4695-5p, hsa-miR-4697-3p, hsa-miR-4697-5p, hsa-miR-4700-3p, hsa-miR-4700-5p, hsa-miR-4701-5p, hsa-miR-4704-3p, hsa-miR-4706, hsa-miR-4707-3p, hsa-miR-4708-5p, hsa-miR-4711-5p, hsa-miR-4716-3p, hsa-miR-4717-5p, hsa-miR-4722-3p, hsa-miR-4722-5p, hsa-miR-4723-5p, hsa-miR-4725-3p, hsa-miR-4726-3p, hsa-miR-4727-3p, hsa-miR-4728-5p, hsa-miR-4729, hsa-miR-4730, hsa-miR-4731-5p,
hsa-miR-4733-5p, hsa-miR-4734, hsa-miR-4735-5p, hsa-miR-4739, hsa-miR-4741, hsa-miR-4743-5p, hsa-miR-4745-5p, hsa-miR-4747-5p, hsa-miR-4749-5p, hsa-miR-4755-3p, hsa-miR-4756-5p, hsa-miR-4763-3p, hsa-miR-4770, hsa-miR-4771, hsa-miR-4775, hsa-miR-4776-5p, hsa-miR-4779, hsa-miR-4781-3p, hsa-miR-4781-5p, hsa-miR-4782-5p, hsa-miR-4784, hsa-miR-4789-3p, hsa-miR-4789-5p, hsa-miR-4793-3p, hsa-miR-4796-3p,
hsa-miR-4797-5p, hsa-miR-4802-5p, hsa-miR-484, hsa-miR-485-5p, hsa-miR-488-3p, hsa-miR-490-3p, hsa-miR-493-3p, hsa-miR-497-5p, hsa-miR-499b-5p, hsa-miR-5000-3p, hsa-miR-5001-5p, hsa-miR-5003-5p, hsa-miR-5007-5p, hsa-miR-5008-5p, hsa-miR-5010-5p, hsa-miR-5011-5p, hsa-miR-504-3p, hsa-miR-508-5p, hsa-miR-5088-5p, hsa-miR-5089-5p, hsa-miR-510-3p, hsa-miR-511-3p, hsa-miR-513b-3p, hsa-miR-514a-5p, hsa-miR-516b-5p,
hsa-miR-5186, hsa-miR-5187-5p, hsa-miR-5189-5p, hsa-miR-5195-5p, hsa-miR-5196-5p, hsa-miR-5197-3p, hsa-miR-5197-5p, hsa-miR-519a-3p, hsa-miR-519b-3p, hsa-miR-519c-3p, hsa-miR-520a-3p, hsa-miR-520b-3p, hsa-miR-520c-3p, hsa-miR-520d-3p, hsa-miR-520e-3p, hsa-miR-522-3p, hsa-miR-526b-5p, hsa-miR-532-3p, hsa-miR-539-5p, hsa-miR-542-3p, hsa-miR-545-3p, hsa-miR-548a-5p, hsa-miR-548ab, hsa-miR-548ad-5p, hsa-miR-548ae-3p,
hsa-miR-548ae-5p, hsa-miR-548ag, hsa-miR-548ah-3p, hsa-miR-548ai, hsa-miR-548aj-3p, hsa-miR-548ak, hsa-miR-548am-3p, hsa-miR-548am-5p, hsa-miR-548an, hsa-miR-548ap-5p, hsa-miR-548aq-3p, hsa-miR-548aq-5p, hsa-miR-548ar-5p, hsa-miR-548as-5p, hsa-miR-548au-5p, hsa-miR-548av-5p, hsa-miR-548ay-5p, hsa-miR-548b-3p, hsa-miR-548b-5p, hsa-miR-548ba, hsa-miR-548bb-5p, hsa-miR-548c-3p, hsa-miR-548c-5p, hsa-miR-548d-5p, hsa-miR-548e-5p,
hsa-miR-548h-5p, hsa-miR-548i, hsa-miR-548j-3p, hsa-miR-548j-5p, hsa-miR-548k, hsa-miR-548l, hsa-miR-548m, hsa-miR-548o-5p, hsa-miR-548p, hsa-miR-548s, hsa-miR-548w, hsa-miR-548x-3p, hsa-miR-548y, hsa-miR-551b-5p, hsa-miR-5579-5p, hsa-miR-5582-3p, hsa-miR-5582-5p, hsa-miR-5584-5p, hsa-miR-5589-5p, hsa-miR-559, hsa-miR-5591-3p, hsa-miR-5591-5p, hsa-miR-561-3p, hsa-miR-564, hsa-miR-567,
hsa-miR-569, hsa-miR-5690, hsa-miR-5691, hsa-miR-5692b, hsa-miR-5692c, hsa-miR-5693, hsa-miR-5696, hsa-miR-5698, hsa-miR-570-5p, hsa-miR-5700, hsa-miR-5702, hsa-miR-5703, hsa-miR-5704, hsa-miR-5706, hsa-miR-573, hsa-miR-574-5p, hsa-miR-578, hsa-miR-5787, hsa-miR-579-3p, hsa-miR-586, hsa-miR-588, hsa-miR-590-3p, hsa-miR-598-3p, hsa-miR-603, hsa-miR-604,
hsa-miR-605-5p, hsa-miR-607, hsa-miR-6073, hsa-miR-6084, hsa-miR-6085, hsa-miR-6086, hsa-miR-6088, hsa-miR-610, hsa-miR-612, hsa-miR-6127, hsa-miR-6128, hsa-miR-6129, hsa-miR-613, hsa-miR-6130, hsa-miR-6131, hsa-miR-6133, hsa-miR-6134, hsa-miR-616-5p, hsa-miR-6165, hsa-miR-619-5p, hsa-miR-625-5p, hsa-miR-626, hsa-miR-631, hsa-miR-636, hsa-miR-637,
hsa-miR-646, hsa-miR-647, hsa-miR-6499-3p, hsa-miR-650, hsa-miR-6500-3p, hsa-miR-6501-5p, hsa-miR-6502-5p, hsa-miR-6506-5p, hsa-miR-6509-3p, hsa-miR-651-3p, hsa-miR-6511a-3p, hsa-miR-6511a-5p, hsa-miR-6511b-3p, hsa-miR-6512-3p, hsa-miR-6513-3p, hsa-miR-6513-5p, hsa-miR-6514-5p, hsa-miR-6515-5p, hsa-miR-6516-5p, hsa-miR-658, hsa-miR-661, hsa-miR-663a, hsa-miR-664b-3p, hsa-miR-665, hsa-miR-668-5p,
hsa-miR-670-3p, hsa-miR-671-5p, hsa-miR-6715b-5p, hsa-miR-6716-5p, hsa-miR-6720-3p, hsa-miR-6720-5p, hsa-miR-6721-5p, hsa-miR-6722-3p, hsa-miR-6724-5p, hsa-miR-6726-5p, hsa-miR-6727-3p, hsa-miR-6728-5p, hsa-miR-6731-5p, hsa-miR-6733-5p, hsa-miR-6734-5p, hsa-miR-6739-5p, hsa-miR-6741-3p, hsa-miR-6742-5p, hsa-miR-6745, hsa-miR-6746-5p, hsa-miR-6747-3p, hsa-miR-6749-3p, hsa-miR-6754-5p, hsa-miR-6755-5p, hsa-miR-6756-5p,
hsa-miR-6757-5p, hsa-miR-6758-5p, hsa-miR-6760-5p, hsa-miR-6762-3p, hsa-miR-6764-5p, hsa-miR-6765-5p, hsa-miR-6766-5p, hsa-miR-6768-3p, hsa-miR-6770-3p, hsa-miR-6771-5p, hsa-miR-6773-3p, hsa-miR-6773-5p, hsa-miR-6776-5p, hsa-miR-6777-5p, hsa-miR-6778-3p, hsa-miR-6779-5p, hsa-miR-6780a-5p, hsa-miR-6780b-5p, hsa-miR-6781-5p, hsa-miR-6783-5p, hsa-miR-6784-5p, hsa-miR-6785-5p, hsa-miR-6786-3p, hsa-miR-6787-5p, hsa-miR-6788-5p,
hsa-miR-6790-3p, hsa-miR-6791-3p, hsa-miR-6794-3p, hsa-miR-6794-5p, hsa-miR-6797-5p, hsa-miR-6799-5p, hsa-miR-6805-3p, hsa-miR-6807-5p, hsa-miR-6808-5p, hsa-miR-6813-5p, hsa-miR-6816-5p, hsa-miR-6819-3p, hsa-miR-6820-5p, hsa-miR-6821-3p, hsa-miR-6821-5p, hsa-miR-6822-3p, hsa-miR-6823-5p, hsa-miR-6825-5p, hsa-miR-6827-5p, hsa-miR-6828-5p, hsa-miR-6829-3p, hsa-miR-6829-5p, hsa-miR-6831-5p, hsa-miR-6832-5p, hsa-miR-6834-5p,
hsa-miR-6836-3p, hsa-miR-6837-5p, hsa-miR-6838-5p, hsa-miR-6839-5p, hsa-miR-6840-3p, hsa-miR-6843-3p, hsa-miR-6846-3p, hsa-miR-6846-5p, hsa-miR-6848-3p, hsa-miR-6848-5p, hsa-miR-6849-3p, hsa-miR-6851-3p, hsa-miR-6851-5p, hsa-miR-6853-3p, hsa-miR-6853-5p, hsa-miR-6854-5p, hsa-miR-6855-5p, hsa-miR-6856-5p, hsa-miR-6860, hsa-miR-6862-5p, hsa-miR-6864-3p, hsa-miR-6865-3p, hsa-miR-6866-5p, hsa-miR-6867-5p, hsa-miR-6869-5p,
hsa-miR-6870-5p, hsa-miR-6871-5p, hsa-miR-6872-3p, hsa-miR-6873-5p, hsa-miR-6875-5p, hsa-miR-6876-5p, hsa-miR-6877-3p, hsa-miR-6877-5p, hsa-miR-6879-3p, hsa-miR-6880-5p, hsa-miR-6882-3p, hsa-miR-6883-5p, hsa-miR-6884-5p, hsa-miR-6889-5p, hsa-miR-6890-3p, hsa-miR-6891-5p, hsa-miR-6893-5p, hsa-miR-6894-5p, hsa-miR-7-5p, hsa-miR-708-5p, hsa-miR-7106-5p, hsa-miR-7109-5p, hsa-miR-711, hsa-miR-7111-5p, hsa-miR-7113-5p,
hsa-miR-7151-3p, hsa-miR-7151-5p, hsa-miR-7155-3p, hsa-miR-7155-5p, hsa-miR-7158-3p, hsa-miR-7159-3p, hsa-miR-7160-3p, hsa-miR-7160-5p, hsa-miR-744-3p, hsa-miR-744-5p, hsa-miR-7515, hsa-miR-761, hsa-miR-762, hsa-miR-765, hsa-miR-766-3p, hsa-miR-769-5p, hsa-miR-7703, hsa-miR-7847-3p, hsa-miR-7851-3p, hsa-miR-7977, hsa-miR-8052, hsa-miR-8054, hsa-miR-8055, hsa-miR-8057, hsa-miR-8059,
hsa-miR-8063, hsa-miR-8072, hsa-miR-8076, hsa-miR-8079, hsa-miR-8081, hsa-miR-8082, hsa-miR-8085, hsa-miR-8089, hsa-miR-8485, hsa-miR-873-3p, hsa-miR-873-5p, hsa-miR-875-3p, hsa-miR-876-5p, hsa-miR-877-3p, hsa-miR-877-5p, hsa-miR-887-5p, hsa-miR-892a, hsa-miR-9-5p, hsa-miR-920, hsa-miR-924, hsa-miR-92a-2-5p, hsa-miR-92a-3p, hsa-miR-92b-3p, hsa-miR-92b-5p, hsa-miR-93-5p,
hsa-miR-937-5p, hsa-miR-939-3p, hsa-miR-939-5p, hsa-miR-940, hsa-miR-944, hsa-miR-9500, hsa-miR-98-5p

microRNA set: antiporter activity (GO:0015297)
